familial hemiplegic migraine 1
Drosophila melanogaster, Alliance of Genome Resources disease annotations

A familial hemiplegic migraine that is commonly associated with cerebellar degeneration and has material basis in heterozygous mutation in CACNA1A on 19p13.

Identifier: DOID:0111181
Synonyms: familial hemiplegic migraine 1 with progressive cerebellar ataxia; familial hemiplegic migraine1 with progressive cerebellar ataxia; Familial Hemiplegic Migraine, Type 1; FHM; FHM1; MHP1
Parent terms: is a cerebellar ataxia; is a familial hemiplegic migraine
Evidence codes: IEA electronic annotation

Associated genes (1):
- cac (cacophony): implicated, CEA (P{UAS-cac.SL.EGFP}unspecified) PMID:24411734; CEA (P{UAS-cac.SL.EGFP}unspecified) PMID:30080864; CEA (P{UAS-cac.RQ.SL.EGFP}unspecified) PMID:30080864 | implicated via orthology, IEA based on CACNA1A (Hsa)
